Thomasomys daphne: curated Gene Ontology annotations
Source: UniProt-GOA
Evidence codes: ISS sequence or structural similarity

mitochondrial inner membrane (cellular component, GO:0005743)
- MT-CYB (Cytochrome b): located in, ISS
